pectoral fin nerve
Danio rerio, FishEnrichr library Phenotype GeneRIF

Set type: genes linked to the term through PubMed papers that mention both

Genes (9):
- zgc:113210 (zgc:113210)
- cpa6 (carboxypeptidase A6)
- foxc1a (forkhead box C1a)
- hoxb4a (homeobox B4a)
- slit1a (slit homolog 1a (Drosophila))
- slit1b (slit homolog 1b (Drosophila))
- hoxa4a (homeobox A4a)
- hoxd4a (homeobox D4a)
- sema3h (sema domain, immunoglobulin domain (Ig), short basic domain, secreted, (semaphorin) 3H)
